animal organ development
Caenorhabditis elegans, Gene Ontology annotations

Development of a tissue or tissues that work together to perform a specific function or functions. Development pertains to the process whose specific outcome is the progression of a structure over time, from its formation to the mature structure. Organs are commonly observed as visibly distinct structures, but may also exist as loosely associated clusters of cells that work together to perform a specific function or functions.

Identifier: GO:0048513
Synonyms: development of an organ; organogenesis
Parent terms: is a animal gross anatomical part developmental process
Child terms with annotated genes: ventral cord development (10); brain development (11); sensory organ development (49); heart development (1); muscle organ development (30); gonad development (95); animal organ morphogenesis (117); vulval development (82); skin development (1); embryonic organ development (39); gland development (1); genitalia development (37); uterus development (4); mesenchyme development (1)
Aspect: biological process
Evidence codes: IEA electronic annotation

Genes annotated directly: involved in, IEA (13):
dyf-11, pat-3, ina-1, dex-1, let-2, swsn-4, unc-52, pat-2, unc-6, emb-9, cdh-1, sem-4, lin-12

Further genes annotated to more specific terms (287):
acin-1, aex-3, alg-1, alr-1, ani-2, apr-1, ast-1, atp-2, atx-2, bar-1, bed-3, bli-5, bub-1, cab-1, cacn-1, cdk-4, ced-12, ceh-100, ceh-2, ceh-20, ceh-22, ceh-40, ceh-5, ceh-51, ceh-99,
ces-2, chw-1, cki-1, clec-78, cnd-1, cog-1, cogc-1, cogc-2, cogc-3, cogc-4, cogc-6, cogc-8, cpz-1, csn-5, cutc-1, cwn-2, cyd-1, cye-1, dcr-1, dep-1, dgn-1, die-1, dig-1, dpl-1, dre-1,
dsh-1, dsh-2, dss-1, dyf-7, eff-1, efl-1, egl-13, egl-15, egl-26, egl-38, egl-44, ehn-3, elf-1, elpc-1, elpc-3, evl-20, eyg-1, fkh-6, fos-1, gale-1, gex-3, git-1, gld-3, glp-1, gon-1,
gon-14, gon-2, gon-4, grd-1, grd-2, grd-8, grd-9, grdn-1, hda-1, hlh-1, hlh-12, hlh-14, hlh-16, hlh-17, hlh-2, hlh-25, hlh-31, hlh-32, hlh-8, hmg-1.2, hnd-1, hpl-1, hpl-2, hum-5, hum-6,
ida-1, iff-2, ksr-2, lag-2, ldb-1, let-23, let-413, let-418, let-526, let-60, let-653, let-765, lim-6, lim-7, lin-1, lin-15A, lin-18, lin-25, lin-26, lin-29, lin-3, lin-31, lin-32, lin-35, lin-36,
lin-37, lin-44, lin-45, lin-48, lin-5, lin-53, lin-56, lin-59, lin-61, lin-9, lip-1, mab-20, mab-21, mab-5, mab-9, max-2, mcm-4, mek-2, mep-1, mes-1, met-2, mett-10, mig-10, mig-14, mig-17,
mig-23, mig-5, mlc-1, mls-2, mom-1, mom-2, mom-4, mom-5, mpk-1, ncr-2, ndc-80, nekl-3, ngn-1, nhr-6, nhr-67, nid-1, nsun-1, nuo-1, osm-11, pak-1, par-1, par-3, par-6, pax-3, pbrm-1,
pdi-3, pfd-1, pha-2, phb-1, phb-2, pix-1, pkc-3, plx-1, polg-1, pop-1, pro-1, ptp-2, ptr-1, ptr-18, ptr-2, ptr-20, ptr-23, ptr-4, pxn-1, pxn-2, qua-1, rab-28, rab-3, rab-8, ram-2,
ras-1, rbd-1, riok-1, rsa-2, rsp-1, rsp-2, rsp-6, rtcb-1, sem-2, sem-5, sgcb-1, sin-3, skn-1, skp-1, sma-2, sma-3, smg-1, smg-2, smg-4, smg-5, smg-6, smp-1, smp-2, smu-1, smu-2,
soc-2, sox-2, sox-3, spas-1, spd-1, spd-2, spd-3, spon-1, sptf-3, sqv-1, sqv-2, sqv-3, sqv-4, sqv-5, sqv-6, sqv-7, sqv-8, src-1, sup-17, sup-36, sup-37, swsn-1, sys-1, tbx-2, tbx-35,
ten-1, tln-1, toca-1, toca-2, tra-1, tsp-15, tut-1, ubc-18, ubc-9, umps-1, unc-101, unc-104, unc-105, unc-112, unc-23, unc-31, unc-40, unc-5, unc-53, unc-62, unc-64, unc-83, unc-84, unc-97, vab-23,
vab-3, vab-8, vrk-1, wrt-1, wrt-4, wsp-1, wve-1, xnp-1, xpa-1, Y46G5A.29, ztf-16, ztf-2
